Organism: Homo sapiens
Source: ChEA3, GTEx co-expression library
Content: the 300 genes whose expression follows the factor's most closely across GTEx samples

Co-expressed genes (300):
SPIRE2, TLX2, PKIB, ERN2, ST6GALNAC1, AGR2, SLC44A4, SACK1E, CA2, TSPAN8, SMIM22, LHX5, GALNT12, IHH, PLA2G10, BCL2L15, VILL, REP15, RALGPS1, SLC9A2, CAPN9, KRT8, OSBPL7, HPCAL1, TRPA1,
MUC2, RNF112, RFLNA, USH1C, PTPRH, KRT20, DISP2, MIR3131, PTGDR2, PLEKHA6, VSIG2, ADAMDEC1, B3GNT3, GBA2, TOX3, ARFGEF3, GNA11, PPIP5K1, CYP2S1, EPS8L3, RET, SLC60A1, LGALS4, LPCAT4, CDX1,
CAPN5, ZFYVE28, VIL1, PTPRR, TMEM238L, LRRC31, TRIM3, FOXH1, TRIM67, LINC02313, CKMT1B, PLS1, GPX2, MISP, HID1, CHST5, CKMT1A, DGKQ, C9orf152, KIAA0087, CA9, GALNT7, ADAM28, AGR3, SLC9A1,
B3GNT6, MADCAM1, CDR2L, IGLON5, TMEM92, PPP1R14D, LINC01637, GRIA4, RXFP4, ATXN7L3B, UGT1A10, DGKD, MGAT4B, SPOCK2, SMPD3, PHOX2B, BTBD3, SLC25A5, SLC9A3, B3GNT7, TFF2, PRR15, SLC37A1, ANKRD40CL, PODXL2,
MTCL1, TMEM229B, SRRM3, SYT4, PHLPP2, PHGR1, KCNK9, MYT1, NRXN3, CDH17, TSPAN1, SEL1L3, ANXA10, VWA5B2, CLCA1, OR1F1, PRXL2B, ADTRP, RAP1GAP2, CLDN18, CCKBR, CAPN8, ENTPD8, MADD, AKR1B10,
CASK, SHROOM3, SEZ6L2, SYT2, CTSE, GPR35, PCBP3, TRANK1, RBFOX3, FBXL6, GLCE, SMIM18, CHRNA3, FER1L6, HOXB9, GPA33, CBLIF, DHDDS, RGS11, SLC6A7, AKAIN1, XKR7, VSIG1, ATOH1, HTR3E,
PCLO, ATP8A2, TMEM145, GMDS, CACNA1B, CBFB, CYSTM1, CENPV, SLC8A2, TMEM132E, DQX1, MUC1, L1CAM, TJP3, CBLN1, SLC9A4, ALDH1A1, ZIC4, RETNLB, CCDC175, PKD1, KCNC1, CDH18, KCNE2, NRXN2,
TMEM25, PDZD7, MATCAP2, FER1L4, CDX2, ATP4B, B4GALNT2, CHRNA7, FSTL5, PGC, CA10, CACNA1A, AMER3, PLEKHB2, SEMA4G, CELSR3, EPHB2, TFF1, EPCAM, CLIC6, ENO2, TAFA3, AKR1C3, AJM1, SLC51B,
GRIK2, GALE, TMEM171, MTCL2, CHGA, BARHL2, SLC10A5, RIT2, MATCAP1, NOL4L, MIR124-1HG, TMC2, LIPH, C2CD5, ACSL5, SHF, SLC36A1, ZIC1, CHN2, PYY, ATP4A, CARMIL3, PAX4, FAM131C, GUCY2C,
LRRC19, SPTBN4, MUC5AC, PIP5K1B, ADGRL1, MUC13, GPR137C, VSX1, PCDHGC4, CBLN3, DAB2IP, GABRD, GRIPAP1, GKN1, FUT9, UNC80, GPR39, ABCG4, LRRC75A, MMP24, EN2, HCN3, EFNA2, KRTAP5-AS1, ADAM22,
DGAT1, GRAMD1B, GCNT3, CALN1, NPTX1, COL13A1, ISX, MYO1A, SLC35F4, TRIM46, PDE9A, C4orf33, LINC01842, CALML4, CLRN3, BAIAP2L2, C1orf226, GRM4, NEUROD1, CAPN13, NREP, PPP1R17, MICAL2, GACAT2, ZIC3,
AP3B2, SLC7A14, C14orf132, CAMKK2, HEPACAM2, CKB, ANKS6, KLC4, ZIC5, XYLT2, ZIC2, TBX10, PIGR, PPP2R5B, PRRT2, CLSTN3, STRC, BARHL1, CNPY1, GLOD4, TLX3, LINC02135, GALNT13, TPSG1, LRRC74BNL

Transcription factor: NOTO (notochord homeobox)
